# Personality Disorders

Organism: Homo sapiens
Source: Harmonizome dataset CTD Gene-Disease Associations
Set type: disease
Association: gene-disease associations by manual literature curation
Measurement: association by literature curation

Genes (268):
SLC6A4, DRD2, FOS, SLC22A2, DRD1, BDNF, PRL, MAPK1, CYP2D6, CASP3, MAPK3, HTR1A, EGR1, CYP3A4, KCNH2, HTR2A, FOSB, HTR2C, CAT, POMC, ABCB1, TNF, CRH, BCL2, TAC1,
PENK, DRD3, CREB1, NPY, JUNB, PDYN, JUN, NR3C1, GFAP, CYP3A5, TH, BAX, HTR7, CAMK2A, GRIN1, CYP2C9, MAPK8, OPRM1, GAL, ARC, HMGCS1, CYP2C19, GABRA1, NTRK2, TRH,
SOD1, MAOA, CDK5, GRIN2B, CTNNB1, GRIA2, MAOB, ADRA1B, DBH, RELA, COMT, ASNS, HOMER1, ADORA2A, GAD1, CREM, AKT1, CYP1A2, GRIN2A, VEGFA, GNAS, GSK3B, DUSP1, FNDC4, CAMK4,
PRKCD, GRM1, PPP1R1B, GAD2, PRKCB, S100B, SLC22A3, DEPP1, WIPI1, NR1I2, GRM5, GDPD3, CALCA, PRKCA, AP1S1, IL6, NUPR1, NOS2, NFKB1, OXT, IL1B, BCL2L1, RGS4, EGR2, ADORA1,
NR0B2, DDIT3, GRIA1, PLCB1, KCNN2, ADRA1A, SLC18A2, FOSL2, INHBE, SOD2, DRD4, MAPK14, SLC6A3, DLG4, CCND3, HSPA8, INS, TGFB2, NFKBIA, CNR1, IFNG, GABRG2, GABRD, GSTP1, EGR3,
TAGLN, SLC6A2, LHB, AVP, PTGS2, CES2, JUND, RAPGEF4, ACHE, ELK1, NR4A1, PRKCG, NTS, CALM2, AKT2, ADAM1A, PER2, FAS, PVALB, DCAF8, GAP43, CASP9, GJA1, SERPINA3, SGK1,
GRIK5, CCL2, SLC1A2, HTR3A, GNAI2, CASP7, CXCL8, CCND1, CSNK2A1, SLC17A6, GRIK2, HRH1, LSS, SLC22A1, GRK6, CYP2A6, SREBF2, SLC2A3, KCNJ6, NCAN, DCAF6, PLXND1, HTR1B, TIMM10B, LDLR,
ATP2A2, CHRNA4, PRKCE, CDKN1A, S100A8, ADCY5, HPCAL1, MAP2, PRKCZ, NGF, ADRB1, SLC1A1, NGFR, DUSP6, OPRL1, CCK, ST13, FABP1, PLCG1, GH1, GDNF, IGF1, HPN, NPPA, HIGD1A,
INHA, FGF2, CYP2E1, EYA2, SYT11, PARP1, CYP1A1, ALDH1A1, EGFR, GOT2, PRKACA, DDC, CSRP3, ROCK2, STX1B, CDKN1B, ABCG2, CDK4, MMP9, TSHB, CRHR1, CAMK2D, CCKBR, UGT2B17, TGFB1,
THRA, HPCAL4, HSP90AA1, CAMK2B, CDH2, ASAH1, TP53, HMOX1, EFNA3, SLC6A6, GCLM, SLC17A7, GIPC1, NUCLEOLIN, NCAM1, RELN, SERPINE1, REN, ALPP, RASGRF1, GABRB3, PDE10A, NOS1, CYP2C8, EIF5A,
STAT3, SCG2, SC5D, UGT1A1, S100A9, NPTX2, RGS9, IL2, EDN1, OPRD1, PPP3CA, FSHB, GNAI3, PER1, PKM, ATRX, STXBP1, CTSK

Link: http://ctdbase.org/detail.go?type=disease&acc=MESH:D010554
